Organism: Rattus norvegicus
Source: Gene Ontology annotations
Aspect: molecular function
Evidence codes: IBA biological aspect of ancestor; IEA electronic annotation; ISO sequence orthology

Genes annotated directly (1):
- Tdh: enables, IEA; IBA; ISO

GO term: L-threonine 3-dehydrogenase activity
Catalysis of the reaction: L-threonine + NAD+ = (2S)-2-amino-3-oxobutanoate + NADH + H+.
Identifier: GO:0008743
Parent terms: is a oxidoreductase activity, acting on the CH-OH group of donors, NAD or NADP as acceptor
